GO term: O-methyltransferase activity
Species: Candidozyma auris
Database: Gene Ontology annotations
Description: Catalysis of the transfer of a methyl group to the oxygen atom of an acceptor molecule.
Identifier: GO:0008171
Parent terms: is a methyltransferase activity
Child terms with annotated genes: carboxyl-O-methyltransferase activity (1)
Aspect: molecular function
Evidence codes: IEA electronic annotation

Genes annotated directly (2):
- B9J08_002703: enables, IEA
- CJI97_002756: enables, IEA

Further genes annotated to more specific terms (1):
CJI97_004863
